signal complex assembly
Homo sapiens, miEAA, miRPathDB GO Biological process mature

microRNAs (2):
- hsa-miR-135a-5p
- hsa-miR-3621
